inositol hexakisphosphate kinase activity
Arabidopsis thaliana, Gene Ontology annotations

Catalysis of the reaction: ATP + 1D-myo-inositol hexakisphosphate = ADP + diphospho-1D-myo-inositol-pentakisphosphate. The isomeric configuration of diphospho-1D-myo-inositol-pentakisphosphate (PP-IP5) is unknown.

Identifier: GO:0000828
Synonyms: IP6 kinase
Parent terms: is a phosphotransferase activity, phosphate group as acceptor; is a inositol phosphate kinase activity
Child terms with annotated genes: inositol hexakisphosphate 1-kinase activity (2)
Aspect: molecular function
Evidence codes: IBA biological aspect of ancestor; IGI genetic interaction; IMP mutant phenotype

Genes annotated directly (2):
- AT3G01310 (Phosphoglycerate mutase-like family protein): enables, IGI with SGD:S000002424, SGD:S000004402, SGD:S000005689 PMID:25231822; IMP PMID:25231822; IBA
- AT5G15070 (Phosphoglycerate mutase-like family protein): enables, IGI with SGD:S000002424, SGD:S000004402, SGD:S000005689 PMID:25231822; IMP PMID:25231822; IBA
